# Infratentorial atrophy

Organism: Homo sapiens
Source: Enrichr library DisGeNET
Set type: genes associated with a disease
Resource: https://www.disgenet.org

Genes (166):
ABHD12, ACO2, ACY1, ADSL, AFG3L2, ALG3, ANO10, AP4E1, AP4M1, APTX, ATAD3A, ATP13A2, ATP6AP2, ATP8A2, ATXN10, ATXN3, ATXN8, ATXN8OS, BCAP31, BCS1L, BEAN1, BIVM-ERCC5, CACNA1A, CACNA1G, CCDC88A,
CKAP2L, CLN8, CLPB, COG5, COG8, COL18A1, COL4A1, COQ2, COQ8A, COQ9, CTSD, CTSF, CYP27A1, DNAJC3, DNMT1, EEF2, ELOVL5, ERCC3, ERCC5, ERCC6, EXOSC3, FA2H, FARS2, FGF12, FKRP,
FMR1, FOXRED1, FRRS1L, GBA2, GRID2, GRM1, GRN, HEPACAM, HTT, KCNC3, KCND3, KCNJ10, KIF1A, L2HGDH, LIPT1, MAG, MAGED2, MAN2B1, MARS2, MCOLN1, MDH2, MFF, MFSD8, MME, MRE11,
MVK, MYH3, NDUFA1, NDUFA11, NDUFAF1, NDUFAF2, NDUFAF3, NDUFAF4, NDUFAF5, NDUFB3, NDUFB9, NDUFS1, NDUFS2, NDUFS3, NDUFS4, NDUFS6, NDUFV1, NDUFV2, NOP56, NUBPL, OPA1, OPA3, PCLO, PCNA, PDYN,
PEX10, PEX2, PIK3R5, PLA2G6, PLK4, PNKP, PNPLA6, POLG, POLR3A, POLR3B, PPP2R2B, PRKCG, PRNP, PTRH2, RARS2, RNASEH1, RNASEH2A, RNF216, SAMD9L, SCARB2, SCYL1, SEPSECS, SERAC1, SETX, SLC33A1,
SLC39A8, SLC9A6, SNX14, SPART, SPG7, SPTAN1, SPTBN2, STT3A, STT3B, STUB1, SUMF1, SYNE1, SYT14, TBC1D20, TBCD, TBCE, TBP, TGM6, TIMMDC1, TMEM126B, TMEM240, TMEM47, TMEM92, TPP1, TRPC3,
TTBK2, TTC19, TWNK, TXN2, UBA5, UCHL1, VLDLR, VPS11, VPS53, VWA3B, WDR45, WDR81, WWOX, ZIC1, ZNF335, ZNHIT3
